Organism: Homo sapiens
Source: miEAA, GO Annotations indirect mature

microRNAs (1):
hsa-miR-193a-5p

microRNA set: L-serine ammonia-lyase activity (GO:0003941)
